Organism: Homo sapiens
Source: miEAA, GO Annotations mature

microRNAs (11):
hsa-miR-199b-3p hsa-miR-21-5p hsa-miR-221-3p hsa-miR-126-3p hsa-miR-675-5p hsa-miR-222-3p hsa-miR-132-3p hsa-miR-29a-3p hsa-miR-199a-3p hsa-miR-138-5p hsa-miR-143-3p

microRNA set: positive regulation of protein kinase B signaling (GO:0051897)
